Disease: cleidocranial dysplasia
Species: Rattus norvegicus
Database: Alliance of Genome Resources disease annotations
Description: An osteochondrodysplasia that has material basis in mutations in the RUNX2 gene which results in undeveloped or absent located in clavicle along with delayed closing of fontanels in the located in skull.
Identifier: DOID:13994
Synonyms: CCD; CLCD1; cleidocranial digital dysostoses; cleidocranial digital dysostosis; cleidocranial dysostoses; cleidocranial dysostosis
Parent terms: is a autosomal dominant disease; is a osteochondrodysplasia; is a Craniofacial Abnormalities
Child terms with annotated genes: Yunis-Varon syndrome (1)
Evidence codes: IEA electronic annotation

Associated genes (8):
- Alpi (alkaline phosphatase, intestinal): implicated via orthology, IEA based on PHO8 (Sce)
- Cbfb (core-binding factor subunit beta): implicated via orthology, IEA based on Cbfb (Mmu)
- Akp3 (alkaline phosphatase 3, intestine, not Mn requiring): implicated via orthology, IEA based on PHO8 (Sce)
- Runx2 (RUNX family transcription factor 2): implicated via orthology, IEA based on RUNX2 (Hsa), Runx2 (Mmu)
- Alpp (alkaline phosphatase, placental): implicated via orthology, IEA based on PHO8 (Sce)
- Msx2 (msh homeobox 2): implicated via orthology, IEA based on MSX2 (Hsa)
- Cebpb (CCAAT/enhancer binding protein beta): implicated via orthology, IEA based on Cebpb (Mmu)
- Alpl (alkaline phosphatase, biomineralization associated): implicated via orthology, IEA based on PHO8 (Sce)

Further genes annotated to more specific terms (1):
- Fig4 (FIG4 phosphoinositide 5-phosphatase)
